Compound: METHYLNALTREXONE
Species: Homo sapiens
Database: DGIdb

Targets (5):
- MC4R (melanocortin 4 receptor): TTD
- OPN4 (opsin 4): TTD
- OPRD1 (opioid receptor delta 1): inhibitor; GuideToPharmacology
- OPRK1 (opioid receptor kappa 1): inhibitor; GuideToPharmacology
- OPRM1 (opioid receptor mu 1): inhibitor; ChEMBL, GuideToPharmacology, TEND, TdgClinicalTrial
